Elsevier Pathway Collection
Organism: Homo sapiens
Source: Enrichr
Each entry lists genes taking part in a curated pathway.

CXCR4 -> ARRB1 Signaling: CXCL12, MKNK1, ARRB1, MAPKAPK2, CXCR4, MAP3K5, MAP2K6, MAPK14
FibronectinR -> CTNNB Signaling: ITGB1, GSK3B, PDPK1, CTNNB1, AKT1, FN1, PTK2
FrizzledR -> CTNNB Signaling: FRAT1, GSK3B, DVL1, CTNNB1, LRP6, AXIN1, CSNK1E
HGFR -> FOXO3A Signaling: PDPK1, HGF, AKT1, MET, FOXO3
HGFR -> STAT Signaling: STAT5B, SRC, STAT1, STAT3, HGF, MET, STAT5A, JAK2
IGF1R -> ARRB1/ERK1/3 Signaling: ARRB1, MAPK3, IGF1, MAPK1, IGF1R, MDM2
IL10R -> STAT Signaling: IL10, STAT1, STAT3, IL10RB, IL10RA, TYK2, JAK1, STAT5A
IL11R -> STAT3 Signaling: IL11, STAT3, IL11RA, IL6ST, JAK1, JAK2
IL13R -> STAT6 Signaling: IL4R, IL13, STAT6, IL2RG, JAK3, JAK1, IL13RA1
IL21R -> STAT Signaling: IL21, STAT1, STAT3, IL21R, IL2RG, JAK3, JAK1, STAT5A
IL22R -> STAT3 Signaling: IL22, IL22RA1, STAT3, IL10RB, TYK2, JAK1
IL31R -> STAT Signaling: IL31, STAT1, STAT3, IL31RA, OSMR, JAK1, STAT5A, JAK2
IL4R -> STAT Signaling: IL4, IL4R, STAT6, IL2RG, JAK3, JAK1, STAT5A
IL6R -> STAT Signaling: IL6, STAT1, STAT3, IL6ST, TYK2, IL6R, JAK1, JAK2
IL6ST -> STAT5B Signaling: STAT5B, SRC, IL6, ERBB2, IL6ST, JAK1, JAK2
IL9R -> STAT Signaling: IL9, STAT1, STAT3, IL9R, IL2RG, JAK3, JAK1, STAT5A
INSR -> ARRB2/AKT/SRC Signaling: INSR, SRC, GSK3B, AKT1, ARRB2, INS
KIT -> STAT Signaling: KITLG, STAT1, KIT, STAT3, STAT5A, JAK2
NOTCH -> EP300/ASCL Signaling: NOTCH1, JAG1, ADAM17, EP300, DTX1, DLL1, DLL4, ASCL1
NOTCH -> LEF1 Signaling: LEF1, NOTCH1, JAG1, ADAM17, DLL1, DLL4
NOTCH -> MEF/MYOD Signaling: NOTCH1, JAG1, ADAM17, MEF2C, MYOD1, DLL1, DLL4
NOTCH -> SMAD3 Signaling: SMAD3, NOTCH1, JAG1, ADAM17, DLL1, DLL4
NPR1/NPR2 -> Fatty Acid Signaling: LIPE, NPR1, PLIN1, NPR2, NPPA, NPPB, PNPLA2, PRKG1
PDGFR -> FOXO3A Signaling: PDGFRB, PDGFRA, PDPK1, PDGFD, AKT1, PDGFC, PDGFB, FOXO3
PECAM -> STAT Signaling: SRC, LCK, STAT3, PECAM1, STAT5A
TGFBR -> SMAD1/5/9 Signaling: TGFB1, ACVRL1, SMAD5, SMAD4, SMAD1, SMAD9, TGFBR2
TLR -> ARRB2/NF-kB Signaling: TRAF6, ARRB2, TAB2, MAP3K7, TAB1
TLR3 -> IRF Signaling: TBK1, IRF3, IRF7, TICAM1, IKBKE, TLR3
TLR3 -> NF-kB Signaling: NFKBIA, TBK1, TICAM1, IKBKE, TLR3
TNFRSF5 -> STAT Signaling: CD40, STAT3, STAT6, JAK3, CD40LG, STAT5A
TNFRSF6 -> FOXO3A Signaling: CASP8, FAS, TRADD, CASP3, FADD, FASLG, FOXO3
UrokinaseR -> STAT Signaling: STAT1, STAT2, STAT4, PLAU, PLAUR, TYK2, JAK1
VEGFR -> CTNND Signaling: COL18A1, SRC, CTNND1, VEGFC, KDR, VEGFD, VEGFA
